hereditary spastic paraplegia 61
Xenopus laevis, Alliance of Genome Resources disease annotations

A hereditary spastic paraplegia that has material basis in mutation in the ARL6IP1 gene on chromosome 16p12.

Identifier: DOID:0110812
Synonyms: autosomal recessive spastic paraplegia 61; autosomal recessive spastic paraplegia type 61; spastic paraplegia-61; SPG61
Parent terms: is a autosomal recessive disease; is a hereditary spastic paraplegia
Evidence codes: IEA electronic annotation

Associated genes (2):
- arl6ip1.L (ARL6 interacting reticulophagy regulator 1 L homeolog): implicated via orthology, IEA based on ARL6IP1 (Hsa)
- arl6ip1.S (ARL6 interacting reticulophagy regulator 1 S homeolog): implicated via orthology, IEA based on ARL6IP1 (Hsa)
